positive regulation of nuclear-transcribed mRNA poly(A) tail shortening
Xenopus tropicalis, Gene Ontology annotations

Any process that increases the frequency, rate or extent of poly(A) tail shortening of a nuclear-transcribed mRNA. Poly(A) tail shortening is the decrease in length of the poly(A) tail of an mRNA from full length to an oligo(A) length.

Identifier: GO:0060213
Parent terms: is a regulation of nuclear-transcribed mRNA poly(A) tail shortening; is a positive regulation of mRNA catabolic process
Regulates: positively regulates nuclear-transcribed mRNA poly(A) tail shortening
Aspect: biological process
Evidence codes: IBA biological aspect of ancestor; ISS sequence or structural similarity

Genes annotated directly (3):
- tnrc6a (trinucleotide repeat containing 6A): involved in, IBA
- tnrc6b (trinucleotide repeat containing 6B): involved in, IBA
- tnrc6c (trinucleotide repeat containing 6C): involved in, IBA

Genes annotated directly: acts upstream of or within, ISS (4):
cnot7, ago2, cnot1, cpeb3
